Organism: Homo sapiens
Source: Enrichr library Rummagene signatures
Set type: gene sets mined from supplementary tables of open-access papers
Resource: https://rummagene.com/

Labelled down (1744):
PPP1R2P1, TMEM163, CEP70, RNF145, PHLDB3, HECTD3, ZFP36, CELSR1, EDEM3, PIH1D1, CYS1, HAUS3, CHSY1, GLT8D2, TMEM123, CA4, PHF6, KLHL21, MARVELD1, SLC12A6, ZNF354A, ZFP36L1, CPED1, ARHGAP18, OTOS,
SOX7, TP53I13, QKI, HEY2, STK11IP, RAI2, SLC25A47, ZBTB48, PELI1, RNF112, TFB2M, TNFRSF1A, TMEM61, ATAD3A, ZNF217, TIMM9, FXYD3, VSIG10, SEC16B, CDKN2AIP, SLC1A2, RAB24, CREG1, DYNC2I1, CBS,
KLF14, NPAS4, SPARCL1, ABCA8, F13A1, SMG8, LDHD, LAIR2, ARC, TTPAL, NET1, FXYD1, BEND7, IFNGR2, CYREN, MAPKAPK3, SLC30A3, DCPS, IFT54, HSD11B1, ATP11A, PGLYRP2, CHCHD4, CCDC127, AMZ2,
CLDN11, CT45A9, ACY1, SRPRB, CHRDL1, GPR150, RETSAT, PHYHIP, MNMIP1, SDCCAG8, NXT1, HINT3, FYCO1, LCOR, NOL9, FAM53A, UPF1, RAB11FIP3, WFDC10B, CWC22, SERPINB9, FBXO8, LCE1C, NUBPL, OTUD1,
RPS6KA6, CYP4B1, STYXL1, LYRM7, PEX12, KRTAP10-3, ATL3, ENPP1, MICOS10-NBL1, BBS10, ARHGAP5, SELENBP1, ATCAY, OMA1, TNFSF13, OR7A17, GTF2IRD2, COCH, ZNRF2, ARHGEF28, GJA1, PTER, LYPD1, ARHGAP36, FLNB,
SLC25A33, SYT7, SCAF11, FAM163A, CYP2R1, RMND5A, IFITM2, FIGN, TRIM45, USP53, TUFT1, SIRPA, ZNF638, FOXC1, NSUN2, PYCR2, PROS1, GCNT2, SIPA1L2, MRPL18, DNAJC21, TMEM196, SIRAL2, WASHC3, EPC2,
SRPX2, LGALSL, ZFAT, TCIM, NPAS2, NNMT, S100A16, SZT2, COG3, UBE2O, GNAL, CD99, PDIA4, TMF1, NEFM, TRPM4, FAM24B, RABGEF1, LITAF, CASP7, HSPBAP1, ATF7IP, ECHDC3, CDC7, GALNT4,
GMCL2, USP36, NEMF, RAB30, NFKBIZ, B3GNT8, SQOR, KCNE4, TRIP6, PHLDA2, COMMD9, CSH1, CXCL17, FAM209B, AK8, MED20, ATAD3B, BHLHE23, TMEM33, ABCC8, LTF, GET4, ETHE1, PROSER1, NPBWR1,
FRMD8P1, CTBS, DROSHA, CEACAM5, HSPB2, MTRF1, RPUSD4, METTL21A, PLPP5, RBPMS, PCDHB4, RIGI, SOX2, CTNNB1, SMARCAL1, FAM209A, KRTAP10-10, GPBP1L1, SNAP47, TRMT2B, PPP1R2, CRACDL, RINT1, MOB1B, RFX4,
PALM2AKAP2, TRIM25, LCE1B, CT45A3, IKBIP, SOX13, CMBL, TUBD1, PTPDC1, SEMA4C, ZBTB16, BUD13, PLIN5, NACA, ENTPD7, YWHAG, TGIF1, PNKP, GAS1, ZC3H7A, ARID3A, UTRN, GDAP1, ITPR3, CORO1C,
TMBIM1, CNGA3, PYHIN1, NKAP, SNX29, D2HGDH, CCDC39, GYG1, MAGEB4, EIF1AD, TARS3, MCEE, RAB27A, GIMAP4, H2AC21, SORBS1, SHISA2, ITGA8, GPNMB, ALDH1A2, CFB, GNMT, SUSD4, RANBP2, AXIN2,
PCDHB16, PXYLP1, MCTP1, LZTR1, PAX6, PGM5, BRAF, EPHX1, KLK11, HES1, PSG3, RASGEF1A, FAM114A1, ZCCHC9, PSG9, BHLHE40, CMPK1, TRIB3, RPGR, PLEKHA4, EFNA1, PET117, WIPI1, PMEL, DNASE1L3,
NEK11, TAS2R16, SNX29P2, LDB2, MCOLN3, CGB5, CXXC5, SEMG1, CHCHD1, SELL, TNFSF4, PAPLN, SLC44A3, TMEM229A, CD24, DTX3L, CEP112, PDCD7, KHDRBS3, PHACTR3, PCDHB14, CDKN1A, CFAP70, TMEM62, SMCO4,
COL4A6, ZSWIM6, GALNT17, COX18, FAM181A, FOXD3, MED13, S100B, OPA3, TSHZ1, ZDHHC23, SPG21, FUNDC1, CFAP36, RAB39B, ZNF398, HEPH, RAB25, STON1, PAMR1, FAM110C, TRIQK, TNFRSF14, MNDA, MED19,
MED26, ZNF266, PAK1IP1, KRTAP10-12, SCAF8, DPCD, SERHL, BIN3, ZCCHC3, CGNL1, TBL1X, FOXB1, TGFBR2, AFDN, DDI2, ALK, DEF8, ZBTB8A, GMPPA, TGFB2, FHL2, ALPK3, SIX5, FAM43A, TMEM114,
BLM, CALU, MUS81, ATP8B2, P3H4, RBP4, CT45A2, CT45A7, RUNX2, OR6K2, AMOTL2, ANKRD9, RAB20, PLAGL1, TGFBR3, CCN1, AADAT, ZSCAN21, CRISPLD2, PAH, SLC12A2, PRLR, WIF1, EYA4, JAGN1,
NOP58, RTP4, TMX3, SERPING1, CISH, TRIM56, CEACAM1, FZD5, HSPB1, NRN1, TJAP1, AGR2, EHD4, ATP1B3, SCT, PLSCR4, SCGB2A1, TRIM39, PYGB, GABRA6, SLC1A1, SLC35F3, SGMS2, HCLS1, ESRRG,
TMUB2, TMTC4, NUMBL, CLPTM1L, CFAP52, CTIF, ART3, MT1X, GMCL1, HSPA2, KRTAP10-6, NLGN4X, KCNG3, CT45A10, NMRK1, ZFP64, DUS1L, CCDC88B, NKX2-2, PI4K2B, CCDC14, PANX1, RXRA, TEP1, NRARP,
NRBP2, NKAIN1, GADD45B, PEX5L, ZCCHC2, USP13, GTF2IRD2B, ASMT, MNS1, DGLUCY, SERTAD2, CTRB1, TMEM95, COA7, FTSJ3, RMP64, FAM24A, DCUN1D4, CHCHD5, C1QC, ZFP91, CLCNKB, CNDP2, SLC38A2, JPH3,
MST1L, SPINK5, GALNT11, STK17B, FAM111A, MLF1, CEP89, MRI1, MGAT2, YPEL2, ADSS1, SLC39A12, NGEF, KLHL8, RAB9B, SHANK3, MERTK, MAD2L2, FMOD, MRPL44, ZMYND15, GBP1, PRADC1, IGFBP6, ELAVL3,
TCF7L2, ARPP21, MAFK, TAC3, SLC27A2, WDSUB1, OSMR, ELMO3, C1S, CTRB2, UTS2R, LYSMD3, ANXA4, HES6, CCDC112, RAB10, THRB, PEMT, UNC5A, STK36, LATS2, PLA2G2F, PRDM11, GDE1, LMTK2,
NAV2, RBM18, ARSK, SOCS3, CDH1, SCHIP1, FRMD6, ZNF562, BUB1B-PAK6, LRCH2, KRTAP4-7, TAAR5, SPRY2, SCIN, CDC42SE1, ZNF607, F11R, ADCY4, TMEM47, LGI3, PNPT1, UBE2B, MOK, GMPPB, PHF13,
GLRX2, ARPC5L, CYSTM1, HERPUD2, IL6R, KCNJ3, POPDC3, CFLAR, GH1, FAM174B, CNOT10, NECAB2, FXYD6P3, UBLCP1, TANGO2, VGLL1, SERPINE2, CEP19, NFIB, GPR158, GHDC, OR52K1, BBOX1, TRMT10B, FZD9,
ZBTB10, KIF5C, FBXO30, CRIM1, BRAT1, SMARCAD1, ZNF557, HMG20B, MOS, MICAL1, DBNDD2, SOX9, SLTM, CHST2, DYNC2I2, MINDY1, TMEM266, GATD1, HM13, YPEL4, RAB13, DUSP2, GEMIN5, GYPC, CERK,
ZC2HC1C, LACTB2, UGT2A1, CRYAB, PSG4, MPP7, ISM1, PXDC1, KLF4, PDPR, ANAPC4, COL9A2, ELOVL1, ZNF106, FBXO15, JMJD7-PLA2G4B, KLRD1, TOGARAM2, TMEM100, NFIL3, ZNF454, TIAM1, LDLRAP1, GALNT14, FAHD1,
TMEM126A, FXYD6, KRTAP10-5, KLHDC2, APOA1, LONRF3, TP53INP1, POLR3A, STEAP2, B3GNT5, STAT6, ARHGEF19, DEPP1, RARRES2, GRK5, ATAD3C, DTX4, MEIS1, ZCCHC8, MT2A, DUSP18, FBXW12, CFAP251, PREX2, ECRG4,
CSH2, TRMT1L, ZFP36L2, TMEM167A, NUDT15, TIE1, KCNK12, PAPSS2, RSPH10B2, MCCC1, C1R, DENND2D, TMEM88, DNAL1, ANKRD42, ID2, CAPS2, GSPT2, KLF5, THUMPD3, TMEM60, RWDD4, HACD1, ABHD16A, PCSK4,
UPK1B, KCNH8, SNTG2, CD14, DRC11, TNFRSF11A, LGALS3, MAMLD1, MYO9A, IRX3, MEF2C, SERHL2, SCGB2A2, ZNF524, PSG8, GDF15, PTPN14, GFPT1, NOL8, IER2, C7, SLC2A10, IPPK, CEACAM7, GPR25,
CIBAR2, GYS2, RAB34, SLIT2, IFITM1, MICU1, PCSK5, IFT43, PNMA5, VPS37B, THBS2, CAMK2N2, SHQ1, ZCCHC24, GPATCH1, TIGAR, LHX3, PRKG1, CEACAM6, GPHA2, CFI, ZNF878, POC1B, USP1, RAI1,
KCNN2, CHST5, ITGBL1, SYAP1, ESRP1, FOS, EXOC2, ENOPH1, DNAAF8, RSPH10B, GABRB1, HEPACAM2, MPPED2, PAK6, SASH1, PUS3, CLCNKA, APOD, STARD3NL, KAT8, KRTAP10-11, TAMM41, RNASE4, SWI5, IER3,
CDK2AP2, PRR5, IGFBP3, CFAP54, BTG2, CPSF3, AIFM1, PRPF39, FAM167A, NUPR1, RILPL2, MIS18A, STX5, TDRD9, PACC1, ETV1, VAMP8, ALDH1L2, MRPL42, SLC47A2, ZIC5, VCPKMT, SLC75A1, JAKMIP1, PDIA5,
BZW2, BROX, FBXO31, HOXB4, TBX3, ESPNL, PPP1R21, PSTPIP1, CPLX1, CERS3, PCDHB11, PLPPR2, RDH10, GNG5, EIF2D, TOX3, HOOK1, POU1F1, LSG1, NEIL2, EFEMP1, AQP4, YBX3, CCDC110, KLHL29,
CDADC1, LHFPL6, CELF2, PRKCZ, ZDHHC6, CWC27, PPP1R3B, GPC4, GLDC, CAT, EYA1, SH2B2, CNEP1R1, KCNG1, HS3ST1, TTC39C, HFM1, TMEM150C, NSMF, RBM27, PLA2G4B, DHX36, FAM162B, NTNG1, PDSS2,
DERA, SLC15A4, FABP7, ANXA9, CXCL13, ANO10, FERMT2, IFT46, ZNF414, CES4A, SYTL1, POLR1E, LCE1F, STYK1, SMAD7, FICD, ZNF394, NDNF, ID3, HEY1, ORMDL2, UFM1, AGO3, VARS2, SPPL2A,
ARPC1B, PUM3, INTS8, NEFH, COL22A1, MPZL2, CD79B, KIFC2, SERPINA3, UCN2, LGR6, CEP20, BCL6, PTPRD, GPHRA, MYBPC3, PGM3, SALL1, PPID, FPGT, PPP1R2B, ISG20, PDIA2, IRAK1, EID2B,
SELENOS, SOHLH1, LRRC40, NLRC5, SPINK7, TBC1D23, MPPED1, ANXA2P2, TNS3, MAML3, THEM5, CECR2, INTS3, GPHRB, SLU7, COBL, TYW3, ZBTB49, CHIC2, CSGALNACT1, ZNF750, CKAP2, FAM3B, LRRC10B, PCDHB9,
FFAR4, EGR1, FAM222A, SLC8B1, RELL1, PRR15L, ALDH2, KRTAP10-8, FMO2, TRAPPC2, PDZD4, SFN, FRMD4A, RSPH1, TMEM176B, RHOB, ALDOC, BTBD1, ETNK1, COL11A1, RGS17, SERPINH1, IKZF2, SOX8, UBE2E2,
SLC6A17, FBXO32, WFIKKN1, CGB2, GNRHR, VEZT, ZBTB9, RPP40, ACVR1C, S1PR1, PRPF38B, SLC36A4, ERCC6, ATE1, STEAP4, ANXA3, INO80C, POC1B-GALNT4, PLCXD3, CDKN2B, SLC26A6, CWC15, C8orf44-SGK3, SCPEP1, ANKRD29,
MAGEL2, TGFBI, WRAP73, AKR1C3, SH3PXD2B, MYO15A, TFB1M, PIGU, VGLL4, ARAP3, GGT6, PLVAP, IGSF3, HS3ST3B1, HOOK3, SLC12A7, SLC19A2, IGSF9, PIM3, TGFBR1, PPP1R15A, CMTM4, CXCR4, SFRP2, SPIRE2,
KLF15, ACVR1, CARHSP1, GDA, SEMG2, TDRD3, EDEM2, B3GNT2, PREB, SLC22A5, SMAD3, PPP4R2, NOA1, MSI1, ENPP5, SLIT1, DLG5, FKBP8, KCNJ6, HSPB8, UFL1, CLGN, SMAD9, ERRFI1, TLCD3A,
ALPL, GPR176, ANGEL1, ENTPD8, EVA1C, SAE1, LRRC36, OLFML3, CNFN, CNR1, FAM167B, PDGFRL, EZR, NANP, TMEM98, CFAP95, VIPR2, CGB1, DUSP5, PDZRN3, CIAO2A, ISOC1, DNAAF4, ALG2, A2M,
GRAMD4, OR52K2, CIPC, TLR5, NAB2, NBEA, FYB2, FBXO2, SLC17A5, SPATA6, JUNB, POLR1H, ARHGAP8, SPCS3, GAL, SLPI, PAN2, SLC25A28, LPAR6, VEPH1, PIGA, DVL2, POR, GPATCH11, SMIM11,
CHMP4C, PFKP, MIB1, SLC16A4, COL4A4, MAGEB2, COL6A6, TWSG1, CYRIA, PRXL2C, BEND4, ZNF791, TMEM138, MSI2, TBC1D31, FNDC9, ZNF512B, MYO7A, METRNL, RELN, HAMP, EBPL, SLC7A6, ELMOD3, GLIS3,
KRTAP10-4, EHMT1, RPS6KA2, PCDHB12, CNKSR3, SOX6, RCOR2, GALNS, GJD3, DDRGK1, HIP1R, B3GALNT2, ZBED6, TMEM161A, TMEM125, ACACB, AKIRIN2, SLC35A4, ATF3, ARHGEF10, CGB8, PHF21B, PLTP, GLRX, ZNF880,
PHAX, GPM6B, CCN2, MYO19, SERINC5, ZNF667, FARP1, NPM3, PARP16, PNMT, LIPC, TLNRD1, LGR4, FOXO1, AGT, LAMA5, SPAG6, PTP4A3, SFMBT2, COMMD7, SAT2, SLC45A4, SFT2D3, GBP3, GH2,
BBS2, DNAJB1, PEDS1, PLK3, RBFOX3, CT45A8, RSPO3, CEP126, CGB3, ZNF655, IGFBP5, PHOX2A, KIF27, ARRDC4, CERS6, DNAJC22, COPS4, SFXN2, EIF4ENIF1, OSTC, VIM, SLX9, LIX1, BCAT1, WDR75,
IL27, PTPRE, FZD7, EPB41L5, TDO2, TFE3, TCEAL7, DEDD2, FBLN7, LHB, PDK4, PLPP6, CHD7, SLCO2A1, INSIG2, NR4A2, HSDL1, PHF5A, FANK1, GOLIM4, BMS1, ABHD6, AIF1L, COXFA4, RALYL,
ST18, FUCA2, KRTAP4-12, A4GALT, EIF2AK3, DNALI1, ZDHHC16, ELMOD1, GOLT1A, CRK, UBXN11, MIA, RBM24, SKI, CAPN1, MRPL23, COPG1, PCDHGA4, RASA3, TNNC1, RIIAD1, STX12, TXNDC15, USP31, SAT1,
PLPPR4, KGD4, SCNN1A, LCA5, PKIB, KCNJ16, ZNF697, NOP10, VWA3A, AVPI1, PUS7, POMC, TIPE1, TLE1, PCOLCE, WFS1, TTC22, YAP1, COQ10A, IFITM3, PKNOX2, LSR, TASOR, CA12, DCBLD1,
SPON1, ZNF664, FRMD5, TNFRSF19, ITPRIP, ERN1, CYP1B1, RTL6, CLDN3, PON3, CT45A5, ABHD16B, ZUP1, ABI3BP, PECR, C1QTNF4, ZHX2, HSD17B1, SULF2, DSG2, KCNK1, SEMA3C, ROPN1B, COL8A1, BTBD6,
TC2N, ZNF184, FBXL3, TMEM184C, METTL23, TMEM216, NGB, TSLIG1, KRT10, NTN4, IL10RB, HTATIP2, TSHB, TBX19, MIXL1, MED11, ID1, DNAAF1, KLC3, MYO5C, KCTD1, STON1-GTF2A1L, KRT15, EAF1, TMEM63B,
TRMT6, TFEB, IRAK3, PPP2R5A, NBL1, GPR62, AGR3, SATB1, RNF149, ENPP6, SLC41A2, CEMIP2, PWWP3B, GORAB, BSDC1, ZNF521, STAT4, ZDHHC8, MMGT1, CHST6, GATB, ZNF790, ZHX1, PAX4, CACNA1B,
AP4E1, PSG1, TRAPPC10, ARL4A, COMMD1, DLK1, CHST15, IST1, GPRIN3, DLL1, HERPUD1, LSM10, TMC5, PARP12, UBE2F, JUP, PGM2, SHFL, GTPBP4, GNG5B, POLR3E, PIP4P1, DCN, FCN1, RPRM,
MYO5B, SPRYD7, F3, ATP2C1, TBC1D10A, MACO1, GNA13, RIN2, CRAMP1, ZBTB37, TAP1, CHST12, PRRC2C, TUBB6, PCDHB10, NCAPG2, DYNLT3, CT45A1, NT5DC2, SLC22A23, DNAJB11, LPIN1, ANKRD33, NSMCE2, POGLUT1,
P3H1, SMYD4, AKR1C4, COMMD8, BHLHE22, RNF111, HENMT1, RAB9A, PEDS1-UBE2V1, KRT8, RIPOR2, DNAAF5, C2CD4A, ZRANB1, SLC6A14, PRELID3B, SPINK4, ASAP2, PPARGC1A, LRRC59, FRMD8, ANKRD27, KCNT2, PALLD, VCAM1,
PLEKHG1, CD302, ZNF536, LURAP1L, MLLT6, NLGN4Y, HDAC4, ZNF503, BAMBI, SQLE, S1PR3, RAB31, MST1, TMEM214, NSUN6, ERBB3, COPS9, MRPL15, NUDT14, NAMPT, ANXA2, ZNF329, SLC25A32, TNIP2, TMPRSS3,
RAI14, SRPX, EMP2, CAVIN2, CYP20A1, MCMBP, KLHL36, MUC1, ACSS3, TSNAXIP1, LRMDA, HCFC2, EPC1, ZFYVE21, FASN, TRIT1, IGFBP2, CELF6, GSDME, LAIR1, GHSR, RAPH1, LCE1E, TMEM222, GPANK1,
CYBRD1, LTBP1, ARMC9, FBLL1, NADK2, MOB2, LMAN2L, POPDC1, CCDC68, PCDHB7, SLC26A11, ZNF622, LRP8, SLAMF9, NACC2, LRRC57, NOC3L, TYW2, RARRES1, REXO4, AHNAK, TTC32, NOTCH2, CT45A6, MFRP,
TTC39B, HPR, GINM1, MRPS24, CRYBG3, CABYR, EGR3, ROBO2, FAM53C, ARHGEF5, DOCK6, APPL2, CHTOP, PRRG4, BAG3, PMAIP1, EFTUD2, CWF19L2, ABHD12, RBM26, CXXC1, TOX2, MAL2, ENTREP1, CACNA2D2,
NSRP1, OSBPL11, ADCY9, PCSK6, GCNT7, ITM2C, GMNN, ALDH1A3, DPY19L3, FLVCR1, HP, CCL2, LRRC8C, ICAM2, ULK4, OR7A10, HSD17B11, PMM2, S100A1, IGFLR1, MB21D2, TSHZ3, ANAPC16, AEBP1, KRT18,
NHSL1, RALB, LUC7L2, FOXQ1, NUDT5, ABHD3, LARP6, POMGNT1, THBS1, ECHDC2, INMT, OGN, KAZN, SYT17, CTXN3, ADM, LONRF2, FAT1, DHRS3, PPL, RAB17, KRTAP10-2, FAM107A, GNPDA2, RPAP2,
PCP4L1, NIPAL2, ATP13A1, FBLN5, AKR1C2, NIBAN1, FOXL2, FCN2, LONRF1, PRMT6, PPP1R35, NDUFAF2, SERTAD1, KLF10, APOLD1, MRC2, PTX3, NRAP, PTBP2, SLC7A5, CDKN2A, CEBPD, KATNAL1, EFHC2, RBP7,
KIAA1191, GBP2, ANKK1, LGI1, PRR14, MRPL22, WWTR1, ARL4D, SPPL3, NEUROG1, NOP14, PMS2, SPAG4, EMCN, JHY, GNL3, ADGRL4, DOK7, STAT3, INTU, EPGN, IPO4, GNL2, DUSP22, ATP8B1,
COL4A3, POLK, KRTAP4-11, SRSF4, PPRC1, ANKRD13D, CBR4, S100A11, KRTAP4-6, BAIAP2L1, EAF2, NADSYN1, AKR1C1, OR4D2, DNAAF11, TRIP13, SELENOM, ANKRD37, MAP1S, TXNDC12, FCSK, CHD5, THUMPD2, MTRFR, CEP76,
CAMSAP2, ESYT2, MICOS10, RRAGC, CDC25B, CP, RBM12B, DUSP16, SLC25A25, AGPAT3, SCUBE2, SLC1A3, TUBB2B, PXDN, CSNK1G3, DIP2C, FBXO16, SCAF1, MED29, SPRYD3, MAN1C1, TIMCC, RAB40C, NPTX2, REL,
CHST1, CGB7, DCAF12, CTH, OPN3, MAGEB1, THTPA, LAMB1, TMEM200C, MFAP2, CRELD2, MIMS2, MRPS9, HSPA1A, CNN3, KRTAP10-9, IL17RB, TULP4, MED30, TLCD5, LAYN, COTL1, SH3PXD2A, LCN2, SLC34A3,
SPRY4, TEX2, TLE3, DLGAP2, KCTD12, IFT172, PARVA, ZC3HAV1L, NTPCR, NMI, ROPN1, S100A10, TFPI, CTHRC1, DOK5, ZNF558, CDK3, ISL2, UVSSA, TSPYL5, IFTAP, TRUB2, SRGN, CERCAM, AACS,
GADD45G, PSG6, SGCD, IRF7, WDR54, SLC51A, PIP5K1B, C1RL, SCRG1, SLC66A3, MIEN1, GOLGA5, F2R, CFAP107, CEACAM19, PSG7, CAPSL, EID2, MTPAP, STOX2, HACE1, DHX32, WFDC10A, PSAT1, SGK3,
ATG101, VMP1, CCNY, ACADM, SYT13, PPP1R12C, SMPDL3A, KRTAP10-1, PCK1, ZPR1, RIPOR1, NUFIP2, TMEM45B, RCN3, SLC1A5, PRSS16, METTL14, NPR2, ST3GAL6, SLC47A1, ADGRL2, PSMG3, LYSMD2, TIMP4, FBXO34,
SBNO1, FOSL2, CSHL1, TMEM63C, JRKL, PPIL1, SAXO6, HIPK2, PRMT9, RASD1, PJVK, ZNF561, TBL1Y, ZNF746, TMEM45A, CLDN7, PMP22, SRA1, PIGV

Set: PMC4302352-164087.f1.xlsx-Down-regulated genes-Unnamed 0
Study: PMC4302352
